apical cortex (GO:0045179)
Mus musculus, miEAA, GO Annotations indirect mature

microRNAs (5):
mmu-miR-7b-5p, mmu-miR-204-5p, mmu-miR-211-5p, mmu-miR-26a-5p, mmu-miR-122-5p
